Organism: Homo sapiens
Source: Enrichr library OMIM Disease
Set type: genes associated with a disease
Resource: http://www.omim.org/downloads

Genes (11):
TG, PAX8, CTLA4, GLIS3, CHNG3, DUOX2, NKX2-5, TSHB, SLC5A5, NKX2-1, TSHR

Set: hypothyroidism
